whipple disease
Homo sapiens, Harmonizome dataset DISEASES Text-mining Gene-Disease Association Evidence Scores

Set type: disease
Association: gene-disease associations from automated text-mining of biomedical literature
Measurement: association by text-mining

Genes (31):
MRAP, MIOX, ISYNA1, SNX9, IL16, STAB1, CD79A, HCRT, CD58, LCT, HSPD1, IGHV1-2, IL12B, ADGRV1, CD68, ALPI, CCL18, IL4, SAA2, WNT1, PNMA2, CD4, TNFRSF1B, IRF3, TPH1,
LAMP1, ITGAM, CD163, LYZ, ALB, PHB2
